Relations of Homo sapiens CYC1 in curated interaction databases, through Pathway Commons

CYC1 interacts with ACTB (BioGRID) [PMID 31536960]; ACTN1 (BioGRID) [PMID 26344197]; ACTN4 (BioGRID) [PMID 26344197]; AFG3L2 (BioGRID) [PMID 26344197]; AIFM1 (IntAct/BioGRID) [PMID 29568061]; ANKHD1 (IntAct) [PMID 32814053]; ANKRD34C (BioGRID) [PMID 31536960]; APOE (BioGRID) [PMID 31536960]; APOO (BioGRID) [PMID 32877691]; ARMCX3 (BioGRID) [PMID 31536960]; ASB14 (BioGRID) [PMID 24337577]; ASPH (BioGRID) [PMID 31536960]; ATAD3A (BioGRID) [PMID 26344197]; ATAD3B (BioGRID) [PMID 26344197]; ATF2 (IntAct/BioGRID) [PMID 22304920]; ATG16L1 (BioGRID) [PMID 30196744]; ATP1A1 (BioGRID) [PMID 26344197]; ATP1B1 (BioGRID) [PMID 26344197]; ATP1B3 (BioGRID) [PMID 26344197]; ATP2A1 (BioGRID) [PMID 33961781]; ATP2A2 (BioGRID) [PMID 31536960]; ATP5F1A (BioGRID) [PMID 22939629]; ATP5F1B (BioGRID) [PMID 31536960]; ATP5F1C (BioGRID) [PMID 31536960]; ATP5ME (BioGRID) [PMID 26344197].
CYC1 interacts with ATP5MG (BioGRID) [PMID 26344197]; ATP5PD (BioGRID) [PMID 26344197]; ATP5PO (BioGRID) [PMID 26344197]; ATP6V1A (BioGRID) [PMID 31536960]; ATP6V1B2 (BioGRID) [PMID 31536960]; ATXN3 (BioGRID) [PMID 30455355]; AURKB (BioGRID) [PMID 31586073]; BAD (IntAct/BioGRID) [PMID 31980649]; BCKDHA (BioGRID) [PMID 31536960]; BCKDHB (BioGRID) [PMID 31536960]; C9orf78 (BioGRID) [PMID 35241646]; CALCOCO2 (BioGRID) [PMID 33545068]; CALR (BioGRID) [PMID 31536960]; CANX (BioGRID) [PMID 26344197, 31536960]; CCNF (BioGRID) [PMID 36114006]; CDK7 (BioGRID) [PMID 36042349]; CIT (BioGRID) [PMID 31586073]; CLN3 (IntAct/BioGRID) [PMID 20562859]; CLTC (BioGRID) [PMID 26344197]; COA3 (BioGRID) [PMID 31536960]; CORO1C (BioGRID) [PMID 31536960]; COX15 (BioGRID) [PMID 22939629]; COX4I1 (BioGRID) [PMID 31536960]; COX5A (BioGRID) [PMID 26344197, 31536960]; COX6C (BioGRID) [PMID 31536960].
CYC1 interacts with COX7A2 (BioGRID) [PMID 31536960]; COX7A2L (BioGRID) [PMID 31536960]; COX7B (BioGRID) [PMID 31536960]; COX7C (BioGRID) [PMID 31536960]; COX8A (BioGRID) [PMID 31536960]; CPT1A (BioGRID) [PMID 31536960]; CYCS (BioGRID/HPRD) [PMID 6262312]; DDRGK1 (BioGRID) [PMID 32807901]; DHODH (BioGRID) [PMID 22939629]; DLAT (BioGRID) [PMID 26344197]; DNAH12 (BioGRID) [PMID 24337577]; ECT2 (BioGRID) [PMID 22990118]; EEF2 (BioGRID) [PMID 31536960]; EFTUD2 (BioGRID) [PMID 28515276]; EGLN3 (BioGRID) [PMID 26972000]; EMC1 (BioGRID) [PMID 27342126]; EMC2 (BioGRID) [PMID 27342126, 31536960]; EMC4 (BioGRID) [PMID 31536960]; EMC8 (BioGRID) [PMID 31536960]; ESR1 (IntAct/BioGRID) [PMID 31527615]; ESR2 (BioGRID) [PMID 29509190]; EYA2 (BioGRID) [PMID 27432908]; FBP1 (BioGRID) [PMID 32041737]; FBXO6 (BioGRID) [PMID 22268729]; FLOT1 (IntAct) [PMID 24983503].
CYC1 interacts with FLOT2 (IntAct) [PMID 24983503]; GOLT1B (IntAct/BioGRID) [PMID 26496610]; GRSF1 (BioGRID) [PMID 32645484]; HADHA (BioGRID) [PMID 31536960]; HADHB (BioGRID) [PMID 31536960]; HCCS (IntAct/BioGRID) [PMID 26186194, 28514442, 33961781]; HK1 (BioGRID) [PMID 31536960]; HMOX2 (BioGRID) [PMID 31536960]; HSCB (IntAct/BioGRID) [PMID 28380382]; HSD17B12 (BioGRID) [PMID 26344197]; HSP90B1 (BioGRID) [PMID 31536960]; HSPB1 (BioGRID) [PMID 30669930]; HTT (IntAct) [PMID 17500595, 32814053]; ILVBL (BioGRID) [PMID 26344197]; IMMP1L (IntAct/BioGRID) [PMID 31617661]; IMMP2L (IntAct/BioGRID) [PMID 31617661]; IMMT (BioGRID) [PMID 31536960]; INS (BioGRID) [PMID 32457219]; JUN (IntAct) [PMID 25609649]; KRT17 (BioGRID) [PMID 29859926]; LACTB (BioGRID) [PMID 31536960]; LMAN1 (BioGRID) [PMID 26344197]; LMBR1L (BioGRID) [PMID 31073040]; LONP1 (BioGRID) [PMID 31536960]; LRPPRC (BioGRID) [PMID 31536960].
CYC1 interacts with LRRC59 (BioGRID) [PMID 31536960]; LRRK2 (IntAct) [PMID 31046837]; MAPT (IntAct) [PMID 35063084]; MECOM (BioGRID) [PMID 30462309]; METTL14 (BioGRID) [PMID 36597993]; MGST3 (BioGRID) [PMID 31536960]; MMGT1 (BioGRID) [PMID 27342126]; MOV10 (BioGRID) [PMID 22658674]; MRPL15 (BioGRID) [PMID 22939629]; MRPL37 (BioGRID) [PMID 26344197]; MRPL4 (BioGRID) [PMID 22939629]; MRPL58 (BioGRID) [PMID 22939629]; MT-CO2 (BioGRID) [PMID 31536960]; MT-CYB (BioGRID) [PMID 26344197]; MTCH2 (BioGRID) [PMID 31536960]; MTMR12 (BioGRID) [PMID 27432908]; MYC (IntAct/BioGRID) [PMID 21150319]; MYH7B (BioGRID) [PMID 26344197]; MYL12A (BioGRID) [PMID 31536960]; MYL6 (BioGRID) [PMID 26344197]; NCAPD3 (IntAct) [PMID 29028794]; NDUFA12 (BioGRID) [PMID 22939629]; NDUFA4 (BioGRID) [PMID 27499296, 31536960]; NDUFA9 (BioGRID) [PMID 31536960]; NDUFAF3 (BioGRID) [PMID 22939629].
CYC1 interacts with NDUFB10 (BioGRID) [PMID 22939629, 26344197]; NDUFS1 (BioGRID) [PMID 31536960]; NDUFS2 (BioGRID) [PMID 31536960]; NDUFS3 (BioGRID) [PMID 26344197, 27499296, 31536960]; NDUFS4 (BioGRID) [PMID 22939629, 26344197]; NDUFS5 (BioGRID) [PMID 31536960]; NDUFS7 (BioGRID) [PMID 31536960]; NDUFS8 (BioGRID) [PMID 22939629, 26344197, 31536960]; NDUFV1 (BioGRID) [PMID 31536960]; NDUFV2 (BioGRID) [PMID 31536960]; NHLRC2 (BioGRID) [PMID 31594818]; NIPSNAP1 (BioGRID) [PMID 31536960]; NIPSNAP2 (BioGRID) [PMID 31536960]; NNT (BioGRID) [PMID 31536960]; NTRK1 (BioGRID) [PMID 25921289]; OGDH (BioGRID) [PMID 26344197]; OMA1 (IntAct/BioGRID) [PMID 31617661]; P4HA1 (BioGRID) [PMID 31536960]; PAK1 (IntAct/BioGRID) [PMID 31980649]; PARL (IntAct/BioGRID) [PMID 31617661]; PCNA (IntAct) [PMID 26030842]; PDCD2 (IntAct) [PMID 32814053]; PDHA1 (BioGRID) [PMID 31536960]; PDHB (BioGRID) [PMID 31536960]; PEX19 (IntAct/BioGRID) [PMID 26186194, 28514442, 33961781].
CYC1 interacts with PHB1 (BioGRID) [PMID 26344197, 31536960]; PHB2 (BioGRID) [PMID 26344197, 31536960, 34079125]; PJA2 (BioGRID) [PMID 35918402]; PON2 (BioGRID) [PMID 31536960]; POR (BioGRID) [PMID 31536960]; PPP2R1A (BioGRID) [PMID 26344197]; PRC1 (BioGRID) [PMID 31586073]; PRDM16 (BioGRID) [PMID 30462309]; PRKN (BioGRID) [PMID 35256949]; PTGES2 (BioGRID) [PMID 33961781]; RAB1A (BioGRID) [PMID 26344197]; RAB1B (BioGRID) [PMID 26344197]; RAB5IF (BioGRID) [PMID 31536960]; RALB (IntAct/BioGRID) [PMID 31980649]; RCN1 (BioGRID) [PMID 26344197]; RCN2 (BioGRID) [PMID 31536960]; RHOA (BioGRID) [PMID 31871319]; RHOG (BioGRID) [PMID 31871319]; RNF4 (BioGRID) [PMID 29180619]; RPN1 (BioGRID) [PMID 26344197]; RPUSD4 (BioGRID) [PMID 22939629]; RYBP (IntAct/BioGRID) [PMID 34316702]; SAMM50 (BioGRID) [PMID 22939629]; SCCPDH (BioGRID) [PMID 31536960]; SCYL3 (BioGRID) [PMID 33961781].
CYC1 interacts with SDHA (BioGRID) [PMID 26344197]; SFXN1 (BioGRID) [PMID 34079125]; SGPL1 (BioGRID) [PMID 26344197]; SLC25A12 (BioGRID) [PMID 32877691]; SLC25A3 (BioGRID) [PMID 26344197]; SMC5 (IntAct) [PMID 36373674]; SNX27 (BioGRID) [PMID 34315543]; SPPL2B (BioGRID) [PMID 33961781]; SSBP1 (BioGRID) [PMID 22939629]; SSR1 (BioGRID) [PMID 26344197]; SURF1 (BioGRID) [PMID 22939629]; TAP1 (BioGRID) [PMID 22939629]; TEX101 (IntAct/BioGRID) [PMID 30097533]; TFAM (BioGRID) [PMID 31536960]; TGM2 (BioGRID) [PMID 30590033]; TMCO1 (BioGRID) [PMID 26344197]; TMED10 (BioGRID) [PMID 33961781]; TOMM22 (BioGRID) [PMID 31536960]; TOMM40 (BioGRID) [PMID 26344197, 31536960]; TOMM5 (BioGRID) [PMID 31536960]; TPM3 (BioGRID) [PMID 26344197]; TPP1 (BioGRID) [PMID 31536960]; TPTE (BioGRID) [PMID 27432908]; TRIM67 (BioGRID) [PMID 36215168]; TUBB4B (IntAct/BioGRID) [PMID 20360068].
CYC1 interacts with TUFM (BioGRID) [PMID 31536960]; UBE2O (BioGRID) [PMID 36273042]; UFL1 (BioGRID) [PMID 32807901]; UQCR10 (BioGRID) [PMID 26186194, 33961781]; UQCRB (IntAct/BioGRID) [PMID 26186194, 26344197, 28514442, 33961781]; UQCRC1 (BioGRID/HPRD) [PMID 15544925, 31536960]; UQCRC2 (BioGRID/HPRD) [PMID 15544925, 31536960]; UQCRFS1 (BioGRID/HPRD) [PMID 2999105, 26344197]; UQCRH (IntAct/BioGRID/HPRD) [PMID 15544925, 28514442, 31536960, 33961781]; UQCRQ (BioGRID/HPRD) [PMID 15544925, 31536960, 33961781]; VCP (BioGRID) [PMID 31536960]; VDAC1 (BioGRID) [PMID 26344197, 31536960]; VDAC2 (BioGRID) [PMID 26344197, 31536960]; VDAC3 (BioGRID) [PMID 26344197, 31536960]; VIRMA (BioGRID) [PMID 29507755]; ZFYVE1 (BioGRID) [PMID 33499712]; ZNF746 (BioGRID) [PMID 25315684]; ZNF782 (BioGRID) [PMID 31536960]; ZRANB1 (BioGRID) [PMID 35944360].
CYC1 is affected by Fe2S2 iron-sulfur cluster (IntAct) [PMID 10066163, 14681455, 16937356, 28844695].
CYC1 is in a complex with MT-CYB (IntAct) [PMID 10066163, 14681455, 16937356, 28844695]; UQCR10 (IntAct) [PMID 10066163, 14681455, 16937356, 28844695]; UQCR11 (IntAct) [PMID 10066163, 14681455, 16937356, 28844695]; UQCRB (IntAct) [PMID 10066163, 14681455, 16937356, 28844695]; UQCRC1 (IntAct) [PMID 10066163, 14681455, 16937356, 28844695]; UQCRC2 (IntAct) [PMID 10066163, 14681455, 16937356, 28844695]; UQCRH (IntAct) [PMID 10066163, 14681455, 16937356, 28844695]; UQCRQ (IntAct) [PMID 10066163, 14681455, 16937356, 28844695].